Organism: Homo sapiens
Source: Harmonizome dataset Achilles Cell Line Gene Essentiality Profiles
Set type: cell line
Association: gene-cell line associations by sensitivity of cell line to gene knockdown
Measurement: relative cell proliferation

Increased fitness (245):
IMMP1L, RPS8, GCNT2, S100A6, DDB1, GFUS, USP17L5, PRSS36, PSMD1, PRSS48, CALU, MCM2, CPSF2, RPL5, SULT2A1, POLR2J, MAPK4, RAB15, ISY1-RAB43, SF3B1, GADD45G, SLC45A2, ESPL1, CNOT7, WARS1,
RNF144B, SF3A2, GARS1, SEC24D, PTPRN2, DHX58, TM7SF2, SLC35A4, PTPN7, BMP7, CCL24, PPT2-EGFL8, PRDM11, MCM3, SSTR1, PSMD8, EVPL, BMP3, GPR75, PLA2G3, RANBP2, MYCN, RPL6, CCND2, KRTAP23-1,
RBM17, HAS1, BCCIP, RPP40, SMARCC1, NAA10, SRSF7, SOX9, UBE2D2, RASL10A, TRIR, RPS13, IGF2, RAB14, APBB3, PNPLA5, CD59, ALDOA, SUPT6H, POLM, FASN, RORA, STAT5B, CADM3, PSMA7,
SUPT5H, SLC39A7, HLA-DRB5, HNRNPC, ZNF239, SLC16A8, RPL31, DPP7, PSMD7, HECTD1, TIRAP, KLK11, RPS29, HSDL2, VN1R5, CYP2D6, BLOC1S1, PRPF8, MAP3K7, DPP4, ATP6V0C, TIGD6, BRAF, SRCAP, DDX24,
MAPKAPK5, PTPRC, GRIN3A, REPIN1, TK1, HNMT, RPS3A, ABHD16A, EIF2B2, HES4, EEF2, SF3B4, SMARCE1, EPAS1, LOC286297, KCNJ5-AS1, ISY1, SNX2, CLEC4D, HHAT, GDF15, WNT1, SIX4, RNF20, HDGFL3,
RGN, IRS2, RRM2, C1QBP, HNRNPU, SPHK1, NUP93, NUP160, SLC16A9, DCHS1, TRAFD1, SLC7A1, TCL1A, ZNF334, HYLS1, PPP1R16A, UBR5, AGPAT5, SLC9A5, MDC1, KIR2DL4, CYP2W1, RPL7, RAB31, COPS2,
SLC10A4, SIRT4, ADGRE3, GALNT3, HNRNPH3, SLC10A5, COL5A2, SNRPB, KCNJ2, SLC28A1, RPA3, CD72, ENSA, TXN, C1QA, MEN1, MGMT, HNRNPK, HMGB1, CXCR6, CTSD, TIAM1, RND3, CWC22, MCHR1,
LPAR3, RAB5B, DDX18, PRAG1, TAF3, POLR2J4, SON, FGF22, ALDH2, TNFRSF8, SLC27A5, NGB, BCOR, PSMA2, KCTD3, ISX, RBMX, U2AF1L4, PRDM2, PIR-FIGF, SLC2A4, SSRP1, RPL32, SF3B3, TOPBP1,
DKC1, RBMXL1, PAQR5, ERP29, RPS18, WEE1, APOA2, COG3, USP17L3, SLA2, ERCC2, CDH5, SNRPD2, ARNT, EIF5B, NRL, FLT1, RCN2, BLOC1S1-RDH5, HOMER2, PIR, PRPF18, MAP2K6, NAPA, MEX3D,
RAPGEFL1, FOXA3, MAP2K3, WNK1, TLR4, CSNK2B, CEBPD, EIF2AK3, LRRK2, ABHD14A, SPDEF, ATP6V1G2, AJAP1, MAP3K8, GLUD1, AKAP14, MYL4, USP17L1, CD34, SLC36A2

Decreased fitness (236):
CD8B, ALG5, GPX5, DCP1B, FOXK1, UHRF2, PTGER2, NAALAD2, PDE9A, ZNF681, TNKS, CHML, OSTM1, MAD1L1, ADAMTS6, TTC23, EIF2AK2, PON1, ZNF117, GJA1, ZNF93, TUBA3C, ZFYVE9, SLC22A7, CNNM4,
ARPC5, LMO4, NFAT5, SLC37A2, DCHS2, TRIML1, ZNF792, SLC39A12, GTF3C3, USP21, CYP2R1, ETV1, ALDH1A3, USP20, CELF3, HTR1E, STK32C, PPIH, BAZ2B, TSC22D3, TPMT, NTRK3, EPS15, ARHGAP26, EFHB,
ALG13, CUL5, SSX7, FBLN1, ADIPOR2, CST11, PIK3R1, POP1, PAPOLG, RNF138, ERI1, CWC15, MC4R, FOXR1, LOC93432, HTR2B, GLE1, AASDHPPT, ZNF35, CCNT2, PHKG1, PAPPA, ADAM12, CABP1, ANGPT2,
EXOSC2, RUNDC3A, EIF2AK1, RASGRP3, ZNF613, KCNH8, TWF1, BMPR2, RAF1, SOCS6, KIFC1, CYP8B1, OXSR1, KCNK4, SSX3, TESMIN, FOSL2, ZNF382, PHACTR4, HS3ST3B1, GREB1, BCL7C, CSK, SLC16A12, PGM5,
ZNF568, S100A3, FCER1A, MAT2B, NDST3, STS, GAD2, ING2, P2RY6, DICER1, CLPB, TBX5, SRD5A1, PRKCE, TRHR, MKRN1, THRAP3, NFIC, ZNF729, IL2RA, WDSUB1, RNF167, CYP4F22, KRT8, CACNA2D1,
FRMPD2, DDX50, EHMT2, KLRC2, ZNF420, ZBTB25, CHRD, LAD1, ABCB9, SLC35E1, PDP1, MORC1, CENPF, KHDRBS1, RBP4, RPS6KA1, GMPR, STON1, S100A10, NRDC, ZBTB16, ARPIN-AP3S2, PKHD1, TMC7, SLC71A2,
IL12RB1, UGP2, GABRR3, ETV7, MMP2, BTAF1, POU4F3, H2BC18, SLC34A2, EBAG9, PTGIR, ZNF81, RGS18, ITPR3, SLC13A3, SLC35E4, GUCA2A, BDH2, PGM3, HHEX, DRC8, ATP2C1, ZNF48, MELK, ZNF253,
ANXA8, IRX6, DCT, IL4, KIF16B, ADAMTS16, POLA2, IGFBP5, NLK, ARSB, RSPO3, ANK3, FREM1, DMBX1, ENPP3, CDH3, LILRB1, ATP13A2, LRP1B, ACSL6, LAPTM4A, EPB41, ABCA5, NTF3, BCLAF3,
ZFP36L2, FCRLA, SLC17A2, CDC14C, ZNF426, DSCAML1, LSR, APOA5, ZBTB17, KRT6B, LBR, TRIP11, SPSB1, ARL1, ATXN3, GIPR, F3, SLC22A9, PDE11A, SLCO2A1, KIF17, ERBIN, SERPINB5, PDHB, TLR6,
ATG4C, ZIM2, IDH2, ZNF619, ESX1, ATP5F1EP2, CXCL16, GPR83, GLS2, INPP4B, ZFAND3

Gene list: LN443
Human glioblastoma cell line. (BRENDA Tissue and Enzyme Source Ontology, BTO_0004449)
